Organism: Homo sapiens
Source: Harmonizome dataset CTD Gene-Chemical Interactions
Set type: chemical
Association: gene-chemical associations by manual literature curation
Measurement: association by literature curation

Genes (216):
ABCA1, ABCB1, ACTA2, AGT, AIFM1, AKT1, AKT2, APP, AQP2, AR, ATG5, BAX, BBC3, BCL2, BCL2L1, BCL2L11, BDNF, BECN1, BID, BIRC2, BIRC5, BTC, CALD1, CAMK2A, CAPN1,
CASP12, CASP2, CASP3, CASP7, CASP8, CASP9, CCNA2, CCND1, CCND2, CCND3, CD36, CD80, CD86, CDK1, CDK2, CDK4, CDKN1A, CDKN1B, CREB1, CRTC2, CSF1, CSF2, CXCL8, CYBA, CYBB,
CYP27A1, CYP3A4, DDIT3, DIABLO, E2F1, E2F4, EDN1, EGF, EGFR, EIF4B, EIF4E, EIF4EBP1, EIF4G2, ERN1, ESR1, EWSR1, F3, FASLG, FGF1, FKBP1A, FLT3LG, FOXO1, FOXO3, FOXP3, FSHB,
GABARAPL1, GCM2, GGT1, GPT, GSK3B, GSTT1, GZMB, H2AX, HES1, HIF1A, HMOX1, HOXA9, HRAS, HSPA5, HSPB8, ICAM1, IFNG, IGF1, IGF1R, IGFBP3, IL10, IL12A, IL12B, IL1B, IL2,
IL2RA, IL2RG, IL3, IL4, IL4R, IL5, IL6, IRS1, ITGAM, ITGAV, JAG1, KIT, KLF6, KLK2, KLK3, LIPE, MAP1LC3A, MAP1LC3B, MAP2K1, MAP2K2, MAPK1, MAPK3, MAPK8, MBP, MCL1,
MDM2, MKI67, MLST8, MMP1, MMP2, MPZ, MTOR, MYBL2, MYC, MYH11, NCF1, NCF2, NCF4, NFKB1, NFKBIA, NOS2, NOS3, NPHS2, NQO1, NR1H3, NR3C1, OLR1, PARP1, PAX8, PCNA,
PDCD4, PDGFB, PIK3CA, PIK3R1, PKM, PMAIP1, PML, PMP22, PNPLA2, POU5F1, PPARD, PPARG, PPP1R1B, PRF1, PRKAA1, PRKCA, PRKCD, PRKCG, PRKCH, PSMD11, PTEN, PTGER1, PTGS2, PTK2, RAC1,
RAF1, RB1, RBL1, RBL2, RELA, REST, RICTOR, RPS6, RPS6KA1, RPS6KA2, RPS6KA3, RPS6KB1, RPS6KB2, RPTOR, SERPINA1, SIRT1, SKP2, SLC12A1, SLC15A1, SQSTM1, SRC, STAT3, STS, TAL1, TEAD1,
TERT, TGFB1, TIMP3, TNF, TNFSF11, TP53, TP63, TP73, TPP2, TRPM6, TSC1, TSC2, VEGFA, WT1, XIAP, ZIC2

Gene set: Sirolimus
Link: http://ctdbase.org/detail.go?type=chem&acc=D020123
